# abnormal presomitic mesoderm morphology

Organism: Xenopus laevis
Source: Xenbase phenotype annotations

Any unspecified morphological anomaly of the presomitic mesoderm, such as, for example, abnormal shape or colour.

Genes whose perturbation gives this phenotype (2):
- myod1.S (myogenic differentiation 1 S homeolog): morpholino injection PMID:22954963
- myod1.L (myogenic differentiation 1 L homeolog): morpholino injection PMID:22954963

Identifier: XPO:0102039
Synonyms: abnormal morphology of presomitic mesoderm
